Organism: Homo sapiens
Source: Gene Ontology annotations
Aspect: biological process
Evidence codes: IBA biological aspect of ancestor; IDA direct assay; IEA electronic annotation; IEP expression pattern; IMP mutant phenotype; ISS sequence or structural similarity; NAS non-traceable author statement; TAS traceable author statement

Genes annotated directly (73):
- GLUL (glutamate-ammonia ligase): involved in, IDA (occurs in fibroblast) PMID:18662667
- SETMAR (SET and mariner transposase domain methyltransferase): involved in, IMP PMID:20457750
- FBXW8 (F-box and WD repeat domain containing 8): involved in, IDA PMID:24362026
- DDB1 (damage specific DNA binding protein 1): involved in, NAS PMID:30945288
- UBE2L3 (ubiquitin conjugating enzyme E2 L3): involved in, IMP PMID:18946090
- MELK (maternal embryonic leucine zipper kinase): involved in, IDA PMID:17280616; IEA
- SACK1B (scaffolding CK1 anchoring protein B): involved in, IMP PMID:23912460
- RBX1 (ring-box 1): involved in, NAS PMID:30945288
- AKT1 (AKT serine/threonine kinase 1): involved in, TAS PMID:21432781
- MAP4K1 (mitogen-activated protein kinase kinase kinase kinase 1): involved in, IMP PMID:24362026
- MRPS27 (mitochondrial ribosomal protein S27): involved in, IMP PMID:28714366
- EDNRA (endothelin receptor type A): involved in, TAS PMID:8702836
- CEMP1 (cementum protein 1): involved in, IDA PMID:17509525; IDA PMID:21929512
- ESRRB (estrogen related receptor beta): involved in, IDA PMID:19755138
- CDC25C (cell division cycle 25C): involved in, TAS PMID:1828290; IEA
- LTK (leukocyte receptor tyrosine kinase): involved in, IDA (occurs in cardiac muscle cell) PMID:10445845
- MKI67 (marker of proliferation Ki-67): involved in, TAS PMID:8227122
- USP13 (ubiquitin specific peptidase 13): involved in, IMP PMID:21811243
- NRG1 (neuregulin 1): involved in, IDA PMID:11389077
- BRAT1 (BRCA1 associated ATM activator 1): involved in, IMP PMID:25070371; IEA
- OSM (oncostatin M): involved in, IDA PMID:10997905
- DLX5 (distal-less homeobox 5): involved in, IDA PMID:19497851
- YY1AP1 (YY1 associated protein 1): involved in, IMP PMID:27939641
- CNTNAP2 (contactin associated protein 2): involved in, IDA PMID:29028946
- CSF1R (colony stimulating factor 1 receptor): involved in, IMP (occurs in hematopoietic precursor cell) PMID:7683918; TAS (occurs in macrophage) PMID:8981357; IEA
- PRDX1 (peroxiredoxin 1): involved in, TAS PMID:8089076
- SIX2 (SIX homeobox 2): involved in, IDA PMID:22995329
- SCRIB (scribble planar cell polarity protein): involved in, IDA PMID:16965391
- FOXC1 (forkhead box C1): involved in, IDA PMID:20406990; IMP PMID:22991501
- NELFB (negative elongation factor complex member B): involved in, ISS; IEA
- IGFBP5 (insulin like growth factor binding protein 5): involved in, IDA PMID:36949068
- ROR1 (ROR family WNT receptor 1): involved in, IDA PMID:36949068
- DDX41 (DEAD-box helicase 41): involved in, IMP PMID:25920683
- POLR3G (RNA polymerase III subunit G): acts upstream of or within, IEP PMID:24107381 | involved in, IBA
- OGFOD1 (2-oxoglutarate and iron dependent oxygenase domain containing 1): involved in, IMP PMID:24550447
- CDK3 (cyclin dependent kinase 3): involved in, TAS PMID:1639063; TAS PMID:18794154
- IL6ST (interleukin 6 cytokine family signal transducer): involved in, IDA PMID:10997905
- CDK9 (cyclin dependent kinase 9): involved in, TAS PMID:8170997
- ERBB2 (erb-b2 receptor tyrosine kinase 2): involved in, IDA PMID:36949068
- DUX4L9 (double homeobox 4 like 9 (pseudogene)): involved in, IDA PMID:19829708
- PDS5B (PDS5 cohesin associated factor B): involved in, TAS PMID:10963680
- POC1B (POC1 centriolar protein B): involved in, IMP PMID:23015594
- TBCK (TBC1 domain containing kinase): involved in, IMP PMID:23977024
- DCAF4 (DDB1 and CUL4 associated factor 4): involved in, NAS PMID:30945288
- YME1L1 (YME1 like 1 ATPase): involved in, IMP PMID:22262461
- SLC20A1 (solute carrier family 20 member 1): involved in, IDA PMID:19726692
- PDK1 (pyruvate dehydrogenase kinase 1): involved in, IMP PMID:18541534
- SACK1A (scaffolding CK1 anchoring protein A): involved in, IMP PMID:22886303
- KANK1 (KN motif and ankyrin repeat domains 1): involved in, IMP PMID:12133830
- ANKRD45 (ankyrin repeat domain 45): involved in, IMP PMID:31208154; IBA
- CITED2 (Cbp/p300 interacting transactivator with ED-rich tail 2): involved in, IDA (occurs in hepatocyte) PMID:15051727
- PAK5 (p21 (RAC1) activated kinase 5): involved in, TAS PMID:20070256
- LIFR (LIF receptor subunit alpha): involved in, IDA PMID:10997905
- ENPEP (glutamyl aminopeptidase): acts upstream of or within, IDA PMID:14998491
- IGF1 (insulin like growth factor 1): involved in, IMP (occurs in skeletal muscle satellite cell) PMID:1847964; IMP (occurs in ear vesicle) PMID:9714146; IBA
- ZNF324 (zinc finger protein 324): acts upstream of or within positive effect, IEP PMID:11779640
- NAA60 (N-alpha-acetyltransferase 60, NatF catalytic subunit): involved in, IMP PMID:21981917
- SDCBP2 (syndecan binding protein 2): involved in, IMP PMID:15961997
- CDK5RAP3 (CDK5 regulatory subunit associated protein 3): involved in, IDA PMID:12054757
- CUL4B (cullin 4B): involved in, NAS PMID:30945288
- IRF2 (interferon regulatory factor 2): involved in, TAS PMID:8438157
- PES1 (pescadillo ribosomal biogenesis factor 1): acts upstream of or within, IMP PMID:16738141
- ALKBH3 (alkB homolog 3, alpha-ketoglutarate dependent dioxygenase): involved in, IMP PMID:22055184
- USPL1 (ubiquitin specific peptidase like 1): involved in, IMP PMID:22878415
- TGFBI (transforming growth factor beta induced): involved in, TAS PMID:1388724
- SACK1D (scaffolding CK1 anchoring protein D): involved in, IDA PMID:24344117; IDA PMID:25646692
- RHBDF1 (rhomboid 5 homolog 1): involved in, IMP PMID:18832597
- FPGS (folylpolyglutamate synthase): involved in, IMP PMID:25164808
- CDC25A (cell division cycle 25A): involved in, TAS PMID:11139144; IEA
- LARP1 (La ribonucleoprotein 1, translational regulator): involved in, IMP PMID:24532714
- CUL4A (cullin 4A): involved in, NAS PMID:30945288
- USP28 (ubiquitin specific peptidase 28): involved in, IMP PMID:17558397
- OTUD6B (OTU deubiquitinase 6B): involved in, IDA PMID:27864334

Genes annotated directly: involved in, ISS (4):
LIG4, PPARD, TBX1, YPEL5

Genes annotated directly: involved in, IEA (10):
ATAD5 BAP1 BOP1 CHRD CRK ELAVL1 MVP NOG THPO TYK2

Shown not to apply (1):
- MKI67 : involved in, ISS

Complexes and other annotated entities (2):
- CRL4-DCAF4 E3 ubiquitin ligase complex, CUL4A variant: involved in, NAS PMID:30945288
- CRL4-DCAF4 E3 ubiquitin ligase complex, CUL4B variant: involved in, NAS PMID:30945288

Further genes annotated to more specific terms (239):
ABCB1 ABL1 ACE ACVR1C ACVRL1 AKNA ANG AREG ARHGEF2 ARIH2 ARTN ATF2 ATF5 ATOH8 BAD BCL2 BGLAP BLOC1S2 BMP10 BMP2 BMP4 BMP7 BMPER BMPR2 BTBD10
BTK BTN3A1 C6orf89 CALCA CCN3 CD180 CD19 CD209 CD34 CD40 CD40LG CD70 CD79A CDH13 CEACAM1 CEBPA CEBPB CER1 CFAP100 CLDN18 CLEC12B CLU COL3A1 CR2 CSF1
CTPS1 CX3CL1 DCT DDIT3 DDR2 DIO3 DIPK2A DISC1 DIXDC1 DLG1 DLX3 DMRT1 DOCK7 DOCK8 DSG2 EBI3 EEF2 EGR1 ELF4 EML1 EMP2 EPHA2 EPHB1 EREG ERN1
ETV6 F2RL1 FABP4 FABP7 FAP FERMT1 FES FGF10 FGF13 FGF2 FGF4 FGF7 FGFR2 FGFR3 FGL1 FIGNL1 FLT3 FOS GAPT GJA1 GPC3 GSTP1 HEATR1 HELLS HMGA2
HMGB1 HMOX1 HOOK3 HSPD1 ICAM3 ID2 IFNB1 IGF2 IGHE IL10 IL17A IL33 IL34 IL6 ITGB1BP1 JUND KCNA1 KIF14 KIT KLK8 KRAS KRT2 LILRB1 LMBR1L LOXL2
LYN MECOM MEF2C MEGF10 MIOS MMP14 MS4A1 MSN MSX1 MT-RNR1 MTSS1 MUS81 MUSTN1 MYB NAA35 NDRG4 NDUFS2 NES NF2 NFIB NFKBIZ NKX3-1 NKX6-1 NMB NOTCH1
NOX5 NPPC NPR2 NPR3 NR4A3 NRARP NRBP1 NUMB NUMBL OR51E2 OSR1 OSR2 PAFAH1B1 PCM1 PCYT1A PDGFRB PENK PIK3CG PLXNB2 PPP3CB PRKX PRNP PROK1 PROK2 PTPRC
RAB10 RACGAP1 RASGRP1 RETNLB RHBDF2 RNF43 RORA RPS6KA1 RUNX1 SDR16C5 SEMA5A SERPINB1 SFRP2 SHH SIX3 SKI SLAMF1 SLC11A1 SLC26A2 SLC2A4 SLC39A5 SOX11 SOX4 SOX5 SOX9
SQSTM1 STAT1 STC1 TBX2 TEAD3 TEK TGFA TGFB2 TGFBR1 TGFBR3 THAP1 TMEM14B TNFRSF14 TNFRSF4 TNFSF14 TNFSF18 TREM2 TRIM3 TRIM71 TRNP1 TWIST1 VAV1 WNT1 WNT10B WNT16
WNT2 WNT2B WNT3 WNT3A WNT5A WNT7A WNT7B XBP1 YAP1 YJEFN3 YTHDF2 ZNF416 ZNRF3 ZPR1

GO term: cell population proliferation
The multiplication or reproduction of cells, resulting in the expansion of a cell population.
Identifier: GO:0008283
Parent terms: is a cellular process
Child terms with annotated genes: inner cell mass cell proliferation (1); trophectodermal cell proliferation (2); growth plate cartilage chondrocyte proliferation (3); mesenchymal cell proliferation (11); glial cell proliferation (13); muscle cell proliferation (17); osteoblast proliferation (4); common myeloid progenitor cell proliferation (5); chondrocyte proliferation (7); germ cell proliferation (1); fibroblast proliferation (3); epithelial cell proliferation (65); myoblast proliferation (6); cell proliferation involved in embryonic placenta development (1); neural precursor cell proliferation (41); fat cell proliferation (5); leukocyte proliferation (56); hair follicle cell proliferation (2); cell proliferation in bone marrow (1); stem cell proliferation (22); cell proliferation involved in kidney development (8); Leydig cell proliferation (1); cell proliferation involved in heart valve development (1)
